# somite 11

Organism: Danio rerio
Source: FishEnrichr library Phenotype GeneRIF
Set type: genes linked to the term through PubMed papers that mention both

Genes (17):
- dcaf7 (ddb1 and cul4 associated factor 7)
- dmrta2 (DMRT like family A2)
- mmp11a (matrix metallopeptidase 11a)
- hes1 (hes family bHLH transcription factor 1)
- her1 (hairy-related 1)
- osbpl2a (oxysterol binding protein-like 2a)
- camk2n1a (calcium/calmodulin dependent protein kinase II inhibitor 1a)
- tbx16 (T-box transcription factor 16)
- neurog1 (neurogenin 1)
- her7 (hairy and enhancer of split related-7)
- camk2n2b (calcium/calmodulin dependent protein kinase II inhibitor 2b)
- tbx6 (T-box transcription factor 6)
- osbpl2b (oxysterol binding protein-like 2b)
- rnf11a (ring finger protein 11a)
- mmp11b (matrix metallopeptidase 11b)
- slc7a6os (solute carrier family 7 member 6 opposite strand)
- jak2a (Janus kinase 2a)
